Gene list: Giardiasis
Species: Homo sapiens
Database: Harmonizome dataset DISEASES Text-mining Gene-Disease Association Evidence Scores 2025
Description: A parasitic protozoa infectious disease that involves infection of the small intestine by a single-celled enteric protozoan parasite Giardia intestinalis. The symptoms include greasy and malodorous stools, diarrhea, abdominal pain, bloating, nausea, and vomiting. (Human Disease Ontology, DOID_10718)
Set type: disease
Association: gene-disease associations from automated text-mining of biomedical literature
Measurement: association by text-mining

Genes (137):
TPI1, TOR1A, TGM2, CD4, IL10, CD8A, ATP4A, ATP12A, IFNG, ALB, IL17A, IL6, TNF, IL4, RHCE, ERV3-1, ERVFRD-1, CLDN7, IL5, IL1B, CELA3B, CTRB1, LMLN, LTF, ERVW-1,
CLDN1, PIGR, EEF1A2, CTRB2, CELA1, EEF1A1, TUB, OCLN, CXCL8, GLUD1, HSPA4, IL13, CCL20, CLDN4, TLR2, CTSB, TJP1, CRP, TREH, MGAM, PGLS, SI, RHD, G6PD, ANXA8,
CASP3, LCT, GNPDA1, TLR4, TFF3, DOCK8, DHX8, EDF1, IL22, H6PD, IL2, WFDC12, MPO, SERPINA1, UPP2, MBL2, PAX1, MUC2, DEFB4A, GNPDA2, ITGAE, HSP90AA1, PLB1, NFKB1, GSPT2,
UPP1, VPS36, HLA-DQA1, TYRP1, GPT, PNLIP, PXDN, TNFRSF13B, PGK2, REG1B, FABP2, BNIP1, FOXP3, PXDNL, PNPO, CXCL1, MGAM2, GOT2, HSP90AB1, TGFB1, SLC5A1, IL1A, CCK, NOS2, CTSL,
SLC5A11, LGMN, VPS4A, TLR3, CRIP3, CXCL2, NOD2, ENO1, TNFRSF25, IL9, CCL2, GAPDH, GLCE, GSPT1, CLDN2, PGD, DEFB1, PADI4, CTSS, AKT1, DHX37, GPI, CD19, CLTCL1, RAB11A,
ARG1, PADI2, TP53, SPO11, HSCB, TLR6, DICER1, R3HCC1L, PRSS1, GPX2, ISCU, IL18
